microRNA set: Tourette Syndrome
Species: Homo sapiens
Database: miEAA, HMDD precursor

microRNAs (1):
- hsa-mir-24-1
